GO term: cranial skeletal system development
Species: Danio rerio
Database: Gene Ontology annotations
Description: The process whose specific outcome is the progression of a cranial skeletal system over time, from its formation to the mature structure. The cranial skeletal system is the skeletal subdivision of the head, and includes the skull (cranium plus mandible), pharyngeal and/or hyoid apparatus.
Identifier: GO:1904888
Parent terms: is a animal gross anatomical part developmental process
Child terms with annotated genes: embryonic cranial skeleton morphogenesis (126); craniofacial suture morphogenesis (4)
Aspect: biological process
Evidence codes: IEA electronic annotation; IGI genetic interaction; IMP mutant phenotype

Genes annotated directly (80):
- adamts2a (ADAM metallopeptidase with thrombospondin type 1 motif, 2a): acts upstream of or within, IMP PMID:36142585
- alx3 (ALX homeobox 3): acts upstream of or within, IGI with ZFIN:ZDB-GENO-241015-11 PMID:38063857; IGI with ZFIN:ZDB-GENO-241015-12 PMID:38063857; IGI with ZFIN:ZDB-GENO-241015-13 PMID:38063857; IGI with ZFIN:ZDB-GENO-241015-9 PMID:38063857; 1 more
- atp6v1c1a (ATPase H+ transporting V1 subunit C1a): acts upstream of or within, IGI with atp6v1c1b PMID:37402774
- atp6v1c1b (ATPase H+ transporting V1 subunit C1b): acts upstream of or within, IGI with atp6v1c1a PMID:37402774
- b4galt7 (beta-1,4-galactosyltransferase 7): acts upstream of or within, IMP PMID:31862401
- bap1 (BRCA1 associated deubiquitinase 1): acts upstream of or within, IMP PMID:28450118
- bptf (bromodomain PHD finger transcription factor): acts upstream of or within, IMP PMID:28942966
- brf2 (BRF2 general transcription factor IIIB subunit): acts upstream of or within, IMP PMID:40229899
- cep55l (centrosomal protein 55 like): acts upstream of or within, IMP PMID:28264986
- cfdp1 (chromatin remodeling protein CFDP1): acts upstream of or within, IMP PMID:29107067
- chd7 (chromodomain helicase DNA binding protein 7): acts upstream of or within, IGI with ZFIN:ZDB-MRPHLNO-051220-4, ZFIN:ZDB-MRPHLNO-170208-2 PMID:27418670; IGI with ZFIN:ZDB-MRPHLNO-170208-2, ZFIN:ZDB-MRPHLNO-170208-3 PMID:27418670; IMP PMID:27418670; IMP PMID:38477756
- cops6 (COP9 signalosome subunit 6): acts upstream of or within, IMP PMID:28450118
- cyld (CYLD lysine 63 deubiquitinase): acts upstream of or within, IMP PMID:28450118
- cyld2 (cylindromatosis (turban tumor syndrome) 2): acts upstream of or within, IMP PMID:28450118
- dact2 (dishevelled binding antagonist of beta catenin 2): acts upstream of or within, IMP PMID:39570288
- dlx1a (distal-less homeobox 1a): involved in, IEA
- dlx4a (distal-less homeobox 4a): involved in, IEA
- dlx4b (distal-less homeobox 4b): involved in, IEA
- dlx5a (distal-less homeobox 5a): acts upstream of or within, IMP PMID:37759750
- dlx6a (distal-less homeobox 6a): acts upstream of or within, IMP PMID:37759750 | involved in, IEA
- eif3f (eukaryotic translation initiation factor 3, subunit F): acts upstream of or within, IMP PMID:28450118
- esrp1 (epithelial splicing regulatory protein 1): acts upstream of or within, IGI with ZFIN:ZDB-GENO-220301-3, ZFIN:ZDB-GENO-220301-4 PMID:33234718; IGI with ZFIN:ZDB-GENO-220301-4, ZFIN:ZDB-MRPHLNO-211103-1 PMID:33234718; IGI with ZFIN:ZDB-MRPHLNO-211103-1, ZFIN:ZDB-MRPHLNO-211103-2 PMID:33234718 | involved in, IEA
- esrp2 (epithelial splicing regulatory protein 2): acts upstream of or within, IGI with ZFIN:ZDB-GENO-220301-3, ZFIN:ZDB-GENO-220301-4 PMID:33234718; IGI with ZFIN:ZDB-GENO-220301-4, ZFIN:ZDB-MRPHLNO-211103-1 PMID:33234718; IGI with ZFIN:ZDB-MRPHLNO-211103-1, ZFIN:ZDB-MRPHLNO-211103-2 PMID:33234718 | involved in, IEA
- frk (fyn related Src family tyrosine kinase): acts upstream of or within, IMP PMID:36070195
- fxn (frataxin): acts upstream of or within, IMP PMID:39723241
- gon4lb (gon-4 like b): acts upstream of or within, IMP PMID:39500882
- gpatch3 (G-patch domain containing 3): acts upstream of or within, IMP PMID:28397860
- hspa8 (heat shock protein 8): acts upstream of or within, IMP PMID:36226668
- irf6 (interferon regulatory factor 6): acts upstream of or within, IMP PMID:33234718
- jag1b (jagged canonical Notch ligand 1b): acts upstream of or within, IMP PMID:27058748; IGI with ZFIN:ZDB-GENO-240330-5 PMID:36578958
- josd2 (Josephin domain containing 2): acts upstream of or within, IMP PMID:28450118
- kctd13 (potassium channel tetramerization domain containing 13): acts upstream of or within, IGI with ZFIN:ZDB-CRISPR-200506-2, ZFIN:ZDB-CRISPR-200506-4 PMID:31553903
- kmt2d (lysine methyltransferase 2D): acts upstream of or within, IMP PMID:31479440
- kng1 (kininogen 1): acts upstream of or within, IMP PMID:25043181
- lrp13b (low-density lipoprotein receptor related-protein 13 b): acts upstream of or within, IMP PMID:31742718
- ltbp1 (latent transforming growth factor beta binding protein 1): acts upstream of or within, IMP PMID:35320333
- mapk3 (mitogen-activated protein kinase 3): acts upstream of or within, IGI with ZFIN:ZDB-CRISPR-200506-3, ZFIN:ZDB-CRISPR-200506-4 PMID:31553903; IMP PMID:31553903
- masp1 (MBL associated serine protease 1): acts upstream of or within, IMP PMID:28258200
- mef2ca (myocyte enhancer factor 2ca): acts upstream of or within, IGI with ZFIN:ZDB-GENO-260505-1 PMID:37238675
- mef2cb (myocyte enhancer factor 2cb): acts upstream of or within, IGI with ZFIN:ZDB-GENO-260505-1 PMID:37238675
- mosmoa (modulator of smoothened a): acts upstream of or within, IGI with ZFIN:ZDB-GENO-230804-5 PMID:34746155
- mosmob (modulator of smoothened b): acts upstream of or within, IGI with ZFIN:ZDB-GENO-230804-5 PMID:34746155
- mvp (major vault protein): acts upstream of or within, IGI with ZFIN:ZDB-CRISPR-200506-2, ZFIN:ZDB-CRISPR-200506-4 PMID:31553903
- myo1ha (myosin IHa): acts upstream of or within, IMP PMID:29986156
- myo1hb (myosin IHb): acts upstream of or within, IMP PMID:29986156
- mysm1 (Myb-like, SWIRM and MPN domains 1): acts upstream of or within, IMP PMID:28450118
- myt1a (myelin transcription factor 1a): acts upstream of or within, IMP PMID:27358179
- ndst1a (N-deacetylase/N-sulfotransferase (heparan glucosaminyl) 1a): acts upstream of or within, IMP PMID:25767878
- nr2f5 (nuclear receptor subfamily 2, group F, member 5): acts upstream of or within, IMP PMID:36367707
- pax1a (paired box 1a): acts upstream of or within, IGI with ZFIN:ZDB-MRPHLNO-201110-1, ZFIN:ZDB-MRPHLNO-230502-3 PMID:32061871; IMP PMID:32061871
- pax1b (paired box 1b): acts upstream of or within, IGI with ZFIN:ZDB-MRPHLNO-201110-1, ZFIN:ZDB-MRPHLNO-230502-3 PMID:32061871; IMP PMID:32061871
- polr1d (RNA polymerase I and III subunit D): acts upstream of or within, IMP PMID:29364875
- prkar1aa (protein kinase, cAMP-dependent, regulatory, type I, alpha (tissue specific extinguisher 1) a): acts upstream of or within, IGI with prkar1ab PMID:37402774
- prrx1b (paired related homeobox 1b): acts upstream of or within, IMP PMID:27058748
- rspo3 (R-spondin 3): acts upstream of or within, IGI with ZFIN:ZDB-CRISPR-211118-1, ZFIN:ZDB-CRISPR-211118-2, ZFIN:ZDB-CRISPR-211118-3, ZFIN:ZDB-CRISPR-211118-4 PMID:33712657; IMP PMID:33712657
- sez6l2 (seizure related 6 homolog (mouse)-like 2): acts upstream of or within, IMP PMID:31553903
- si:dkey-243i1.1 (si:dkey-243i1.1): acts upstream of or within, IMP PMID:29138412
- specc1lb (sperm antigen with calponin homology and coiled-coil domains 1-like b): acts upstream of or within, IMP PMID:25357034
- sumf1 (sulfatase modifying factor 1): acts upstream of or within, IMP PMID:35721514
- taok2a (TAO kinase 2a): acts upstream of or within, IMP PMID:31553903
- taok2b (TAO kinase 2b): acts upstream of or within, IMP PMID:31553903
- tapt1b (transmembrane anterior posterior transformation 1b): acts upstream of or within, IMP PMID:26365339
- tfap2a (transcription factor AP-2 alpha): acts upstream of or within, IGI with ZFIN:ZDB-GENO-241015-11 PMID:38063857; IGI with ZFIN:ZDB-GENO-241015-12 PMID:38063857; IGI with ZFIN:ZDB-GENO-241015-13 PMID:38063857; IGI with ZFIN:ZDB-GENO-241015-9 PMID:38063857; 1 more
- tnfaip3 (tumor necrosis factor, alpha-induced protein 3): acts upstream of or within, IMP PMID:28450118
- usp15 (ubiquitin specific peptidase 15): acts upstream of or within, IMP PMID:28450118
- usp18 (ubiquitin specific peptidase 18): acts upstream of or within, IMP PMID:28450118
- usp20 (ubiquitin specific peptidase 20): acts upstream of or within, IMP PMID:28450118
- usp21 (ubiquitin specific peptidase 21): acts upstream of or within, IMP PMID:28450118
- usp24 (ubiquitin specific peptidase 24): acts upstream of or within, IMP PMID:28450118
- usp25 (ubiquitin specific peptidase 25): acts upstream of or within, IMP PMID:28450118
- usp36 (ubiquitin specific peptidase 36): acts upstream of or within, IMP PMID:28450118
- usp37 (ubiquitin specific peptidase 37): acts upstream of or within, IMP PMID:28450118
- usp44 (ubiquitin specific peptidase 44): acts upstream of or within, IMP PMID:28450118
- usp48 (ubiquitin specific peptidase 48): acts upstream of or within, IMP PMID:28450118
- usp5 (ubiquitin specific peptidase 5 (isopeptidase T)): acts upstream of or within, IMP PMID:28450118
- usp7 (ubiquitin specific peptidase 7 (herpes virus-associated)): acts upstream of or within, IMP PMID:28450118
- vcpip1 (valosin containing protein (p97)/p47 complex interacting protein 1): acts upstream of or within, IMP PMID:28450118
- zfhx4 (zinc finger homeobox 4): acts upstream of or within, IMP PMID:39702590; IMP PMID:40367947
- zfp36l2 (ZFP36 like 2 zinc finger CCCH-type): acts upstream of or within, IMP PMID:38321215
- zyg11 (zyg-11 family member, cell cycle regulator): acts upstream of or within, IMP PMID:32738032

Further genes annotated to more specific terms (119):
adarb1a, alcama, alx1, bcl9, bicra, caspa, chd5, cnbpa, crispld2, cyp26b1, dcaf7, disp1, dlx2a, dlx2b, dlx3b, ece1, edaradd, ednrab, egr1, eif3ea, ep300b, erbb3b, esr1, esr2b, fam20b,
fam50a, fgf3, fgf8a, fn1a, foxe1, fras1, fsta, gata3, gfpt1, gnas, gnptab, gper1, grhl3, gria2a, hacl2, hand2, hcfc1b, hdac4, hmgcrb, hmgcs1, htt, itga8, kat6a, kdm2bb, kdm6a,
kras, leo1, lrp5, mab21l2, macc1, med12, med14, meis1b, meis2a, mia2, mia3, mmachc, msx1b, nbas, ndnf, nipbla, nipblb, nkx2-5, nkx3-2, nog3, nr1h3, ocrl, pak1, pard3aa, pard3ab,
pdgfra, pdgfrb, phf8, pitx2, pkdccb, pkn2a, plcb3, pls3, polr1a, ponzr1, prdm5, pygo2, rad21a, rap1ab, rap1b, rbck1, rbm24a, rbm24b, rnf2, rpl13, runx3, s1pr2, scfd1, sec23a, sec23b,
sec24d, sharpin, shha, shhb, shrprbck1r, smchd1, smo, smoc2, sp7, sphk2, spns2, tbx1, tln1, tshz2, vdrb, wars1, wls, wnt4, wnt5b
